Organism: Gallus gallus
Source: Gene Ontology annotations
Aspect: biological process
Evidence codes: IEA electronic annotation

Genes annotated directly: involved in, IEA (4):
- WNK4 (WNK lysine deficient protein kinase 4)
- STK39 (serine/threonine kinase 39)
- CNTN2 (contactin 2)
- SYNGAP1 (synaptic Ras GTPase activating protein 1)

Further genes annotated to more specific terms (6):
APPL2, GDF15, OMA1, SCT, SORL1, TRPV4

GO term: response to dietary excess
The physiological process in which dietary excess is sensed by the central nervous system, resulting in a reduction in food intake and increased energy expenditure.
Identifier: GO:0002021
Parent terms: is a response to nutrient levels; is a energy homeostasis
Child terms with annotated genes: reduction of food intake in response to dietary excess (2); diet induced thermogenesis (5)
